# IKZF3 human tf ARCHS4 coexpression

Organism: Homo sapiens
Source: Enrichr library ARCHS4 TFs Coexp
Set type: genes whose expression correlates most with the named gene across public RNA-seq samples
Resource: http://amp.pharm.mssm.edu/archs4

Genes (299):
RP11-75L1.2, LCK, LY75, APBB1IP, SPOCK2, STK4, PARP8, IGHM, E2F3P1, DENND2D, CD19, HLA-DMB, CYTH1, RASGRP3, KLF13, NCKAP1L, CD7, CNR2, SYTL1, LAX1, BTN3A3, SIPA1, FCRL5, CLEC2D, MCOLN2,
SP140L, FYN, SYNE3, HLA-DOB, FCER2, TEP1, GPR174, FCRL2, FAM78A, ARHGAP45, MS4A1, GRAPL, PTK2B, RASGRP2, SEPTIN1, IPCEF1, TBC1D27P, BTLA, PACS1, EDEM1, EZH1, TRAF5, TNFRSF14, SLC12A6, WAS,
HELB, CD247, NLRC5, SLFN12L, P2RY10, FGD2, ORAI2, CD48, PTPRC, IL21R, RCSD1, RP11-1094M14.8, CTB-133G6.1, ARHGAP9, CHD2, TNFAIP8, CD28, ZBTB32, TLR6, NFATC1, IKZF2, CFLAR, IRF9, GRK2, DOCK10,
CD3E, MLLT6, PARP15, ZBP1, ACAP1, PRKCH, CLEC17A, ZNF831, CR2, ZNF318, BLK, P2RY8, ARHGAP30, TCF7, LY9, SMAP2, ITK, ARHGAP4, JADE2, TRABD2A, TLR10, CYBC1, BIRC3, LNPEP, TNFRSF8,
FAM107B, PTPRCAP, PCSK7, CASP8, CIITA, KLRD1, STK17B, PSD4, HVCN1, GIMAP5, PRKD2, PRKCB, WIPF1, IL16, GMIP, RASGRP1, ZC3H12D, IL12RB1, NFATC2, PSTPIP1, IGHD, PTPN22, ADCY7, IKZF1, LAT,
SP140, TRIM38, RASAL3, PRDM2, ANO9, RINL, CTD-2207O23.3, RIN3, TRAPPC10, DOCK2, JAK1, GIMAP4, FCGR2B, TRAF1, RAC2, MOB3A, TLR7, MYO1G, LAPTM5, NLRP1, MAP4K2, PYHIN1, DUSP2, MAP3K1, RUNX3,
SPN, PAX5, TBC1D10C, FCMR, CRYBG1, HCLS1, MSL3, ZAP70, TMC8, BANK1, DOCK8, BCL2, RP11-686D22.10, HLA-B, CD79A, ARHGEF1, NFATC3, MAP3K14, PDCD1, TAP1, RUBCNL, IL7R, CDC42SE1, TNFRSF13C, JAK3,
CARMIL2, KIAA0040, PTPN6, FAM53B, CYLD, IL4R, FCRL1, SYK, GCSAM, TNFRSF13B, RP11-564A8.8, WDFY4, ZNF276, GPSM3, TIFA, CARD11, BTG1, SIDT1, SP100, ABCA7, RHOH, TRANK1, FGD3, CD226, CD6,
FLI1, LIMD2, SPIB, GPR15, IRF1, RBL2, CYTIP, SCIMP, IL2RB, RIPOR2, CD37, GBP2, HLA-DQA1, CORO1A, FCRLA, GRAP, INPP5D, PGGHG, FNBP1, PLEKHA2, FCRL3, GVINP1, GPR132, ITGA4, TAGAP,
EVI2B, GPR55, ITSN2, RNF125, FMNL1, FYB1, PPP1R16B, TMC6, CCDC69, CD5, BTN3A1, SEMA4D, EVL, AKAP13, TXNIP, ALOX5, TFEB, CXCR5, ISG20, TMEM131L, CCDC88B, DEF6, OGT, NLRC3, CARD8,
SLFN5, MAP4K1, LCP1, IL10RA, CSK, STAT6, CD53, CD180, ARHGAP15, AKNA, PIK3CD, LCP2, TRAF3IP3, ATP2A3, RNF213, BCL11B, HLA-A, SSH2, LSP1, IRF4, STK10, ANKRD44, ITGAL, IFI16, DENND1C,
CD22, RASSF5, TRIM22, SASH3, SEPTIN6, HLA-DOA, MBNL1, ZNF101, PARVG, ARHGAP25, RHOF, CCDC88C, ENTPD1, SUN2, P2RX5, SNX20, HLA-E, GIMAP8, SP110, ATM, NIBAN3, CCR6, KLHL6, RESF1
